# inositol metabolic pathway

Organism: Rattus norvegicus
Source: Rat Genome Database Pathway Ontology annotations
Evidence codes: ISO sequence orthology

Those metabolic reactions involved in the synthesis, utilization and/or degradation of inositol, a cyclic sugar alcohol occurring in a number of stereoisomers of which myo-inositol is the most prominent form. myo-inositol provides a structural basis for compounds such as inositol phosphates and phosphatidylinositols, which are secondary messengers in several signaling pathways.

Genes annotated directly: ISO from SMPDB (22):
Ambra1 Becn1 Fig4 Impa1 Inpp1 Inpp4a Inpp5j Ipmk Ippk Isyna1 Itpk1 Itpka Minpp1 Miox Pi4ka Pik3c3 Pik3ca Pik3r4 Pikfyve Plcd3 Ptpmt1 Vac14

Identifier: PW:0000046
Parent terms: is a carbohydrate metabolic pathway
